Organism: Nakaseomyces glabratus CBS 138
Source: Gene Ontology annotations
Aspect: biological process
Evidence codes: IMP mutant phenotype

Genes annotated directly (1):
- SLT2 (mitogen-activated serine/threonine-protein kinase SLT2): acts upstream of or within, IMP PMID:20214686

Further genes annotated to more specific terms (13):
TRR1 NTH1 TPS2 TRR2 CAGL0I03344g RCN1 TRX2 GSH2 CAGL0D03168g CNB1 SSA3 CNA1 YDJ1

GO term: response to temperature stimulus
Any process that results in a change in state or activity of a cell or an organism (in terms of movement, secretion, enzyme production, gene expression, etc.) as a result of a temperature stimulus.
Identifier: GO:0009266
Synonyms: response to thermal stimulus
Parent terms: is a response to abiotic stimulus
Child terms with annotated genes: response to heat (12); cellular response to temperature stimulus (1)
